Monocyte, Breast
Homo sapiens, CellMarker 2.0

Cell Ontology: CL:0000576
Papers: Tissue-resident FOLR2 + macrophages associate with CD8 + T cell infiltration in human breast cancer. Cell 2022 (PMID 35325594)
Tissue: Breast
Condition: normal

Marker genes (4):
- S100A9 (S100 calcium binding protein A9): experiment (PMID 35325594)
- VCAN (versican): experiment (PMID 35325594)
- S100A8 (S100 calcium binding protein A8): experiment (PMID 35325594)
- S100A12 (S100 calcium binding protein A12): experiment (PMID 35325594)
